Compound: SF-11
Species: Homo sapiens
Database: Probes & Drugs

Targets (4):
- RORC (RAR related orphan receptor C): biochemical pActivity 4.7
- MCOLN3 (mucolipin TRP cation channel 3): activator; biochemical pActivity 6.59; cellular pActivity 6.54
- ALDH1A1 (aldehyde dehydrogenase 1 family member A1): biochemical pActivity 4.75
- NPSR1 (neuropeptide S receptor 1): biochemical pActivity 4.9
